ZNF423 (Homo sapiens): relations recorded in MSigDB transcription factor motif sets

ZNF423 controls expression of BEX1; BEX3; CDKN1A; DUSP7; FBXO32; HEBP2; LRATD1; NSMCE1; PPP1R16A; RASAL2; RCOR2; TIMM50.
ZNF423 has its expression controlled by ALX1; AR; ATF4; ATP12A; CEBPA; CEBPD; FOXF2; FOXJ1; FOXJ2; GATA1; LHX3; NF1; NR3C1; POU1F1; POU2F1; POU3F2; PRRX2; STAT5A; STAT5B; TEF; TRAF4; VSX1.